KRT31 (Homo sapiens): relations recorded in curated interaction databases

KRT31 interacts with A1CF (IntAct/BioGRID) [PMID 32296183]; ABI2 (IntAct/BioGRID) [PMID 25416956, 29892012]; ABI3 (IntAct/BioGRID) [PMID 32296183]; ABL1 (IntAct/BioGRID) [PMID 32296183]; ACTR10 (IntAct/BioGRID) [PMID 32296183]; AGR2 (IntAct/BioGRID) [PMID 25416956, 32296183]; AGXT (IntAct/BioGRID) [PMID 32296183]; AIMP2 (IntAct/BioGRID) [PMID 32296183]; AIRIM (IntAct/BioGRID) [PMID 25416956, 32296183]; AKR7A3 (IntAct/BioGRID) [PMID 32296183]; ALDH3B1 (IntAct/BioGRID) [PMID 25416956]; ALG13 (BioGRID) [PMID 34133714]; AMOT (IntAct/BioGRID) [PMID 25416956, 32296183]; AMOTL2 (IntAct/BioGRID) [PMID 25416956]; ANKRD36BP1 (IntAct/BioGRID) [PMID 25416956]; ANKS1A (BioGRID) [PMID 32296183]; AQP1 (IntAct/BioGRID) [PMID 25416956]; AQP5 (IntAct/BioGRID) [PMID 25416956]; ARHGAP35 (BioGRID) [PMID 25416956]; ARID3A (IntAct/BioGRID) [PMID 32296183]; ARMC7 (IntAct/BioGRID) [PMID 25416956, 32296183]; ARSJ (BioGRID) [PMID 25416956]; ASMTL (IntAct/BioGRID) [PMID 25416956, 32296183]; ASPSCR1 (IntAct/BioGRID) [PMID 25416956]; ATG12 (IntAct) [PMID 17353931].
KRT31 interacts with ATG9A (IntAct/BioGRID) [PMID 25416956, 32296183]; ATN1 (IntAct/BioGRID/HPRD) [PMID 16713569]; ATXN7L1 (IntAct/BioGRID) [PMID 25416956]; ATXN7L2 (BioGRID) [PMID 32296183]; AVPI1 (IntAct/BioGRID) [PMID 32296183]; B4GALT7 (IntAct/BioGRID) [PMID 32296183]; BAD (IntAct/BioGRID) [PMID 32296183]; BAG4 (BioGRID) [PMID 34133714]; BAK1 (IntAct/BioGRID) [PMID 17353931]; BCAS2 (IntAct/BioGRID) [PMID 32296183, 33961781, 34133714]; BEX1 (IntAct/BioGRID) [PMID 32296183]; BEX2 (IntAct/BioGRID) [PMID 25416956, 32296183]; BFSP1 (BioGRID) [PMID 33961781]; BFSP2 (IntAct/BioGRID) [PMID 32296183]; BHLHA9 (IntAct/BioGRID) [PMID 32296183]; BIRC6 (BioGRID) [PMID 33961781]; BLZF1 (BioGRID) [PMID 33961781]; BRME1 (IntAct/BioGRID) [PMID 32296183]; BTC (IntAct/BioGRID) [PMID 25416956, 32296183]; BYSL (IntAct/BioGRID) [PMID 25416956]; C19orf73 (IntAct/BioGRID) [PMID 25416956]; C1orf216 (IntAct/BioGRID) [PMID 25416956, 32296183]; C2CD6 (IntAct/BioGRID) [PMID 25416956, 32296183]; C3 (IntAct/BioGRID) [PMID 32296183]; C5orf60 (IntAct/BioGRID) [PMID 25416956].
KRT31 interacts with CA6 (IntAct/BioGRID) [PMID 25416956]; CALCOCO1 (BioGRID) [PMID 33961781]; CARD9 (IntAct/BioGRID) [PMID 25416956]; CATIP (IntAct/BioGRID) [PMID 25416956, 32296183]; CATSPER1 (IntAct/BioGRID) [PMID 32296183]; CBX8 (IntAct/BioGRID) [PMID 32296183]; CCDC112 (IntAct/BioGRID) [PMID 25416956]; CCDC116 (IntAct/BioGRID) [PMID 32296183]; CCDC120 (IntAct/BioGRID) [PMID 25416956, 29892012, 32296183]; CCDC146 (IntAct/BioGRID) [PMID 32296183]; CCDC17 (IntAct/BioGRID) [PMID 25416956]; CCDC187 (BioGRID) [PMID 32296183]; CCDC196 (IntAct/BioGRID) [PMID 25416956, 32296183]; CCDC198 (IntAct/BioGRID) [PMID 32296183]; CCDC93 (BioGRID) [PMID 25416956]; CCER1 (IntAct/BioGRID) [PMID 25416956]; CCHCR1 (IntAct/BioGRID) [PMID 25416956, 29892012, 32296183]; CCNC (IntAct/BioGRID) [PMID 25416956, 32296183]; CD33 (IntAct/BioGRID) [PMID 25416956, 32296183]; CDC20 (IntAct/BioGRID) [PMID 17353931]; CDC20B (IntAct/BioGRID) [PMID 25416956]; CDC25B (IntAct/BioGRID) [PMID 17353931]; CDK12 (IntAct) [PMID 17353931]; CDK13 (BioGRID) [PMID 34133714]; CDK18 (IntAct/BioGRID) [PMID 25416956, 32296183].
KRT31 interacts with CDKN1A (IntAct/BioGRID) [PMID 25416956, 32296183]; CDKN2C (IntAct/BioGRID) [PMID 32296183]; CDR2L (IntAct/BioGRID) [PMID 32296183]; CEP55 (BioGRID) [PMID 34133714]; CEP57 (IntAct/BioGRID) [PMID 25416956]; CEP57L1 (IntAct/BioGRID) [PMID 25416956]; CEP63 (BioGRID) [PMID 33961781]; CEP70 (IntAct/BioGRID) [PMID 25416956]; CFAP206 (IntAct/BioGRID) [PMID 25416956]; CFAP53 (IntAct/BioGRID) [PMID 32296183]; CFAP90 (IntAct/BioGRID) [PMID 32296183]; CFTR (IntAct) [PMID 31324722, 35156780]; CHCHD2 (IntAct/BioGRID) [PMID 25416956]; CHD4 (BioGRID) [PMID 28977666]; CHRNG (IntAct/BioGRID) [PMID 25416956, 25910212, 29892012, 32296183]; CIMIP4 (IntAct/BioGRID) [PMID 32296183]; CLCNKA (IntAct/BioGRID) [PMID 32296183]; CLDN19 (IntAct/BioGRID) [PMID 32296183]; CLDN2 (IntAct/BioGRID) [PMID 25416956]; CLEC18A (IntAct/BioGRID) [PMID 32296183]; CNNM3 (IntAct/BioGRID) [PMID 32296183]; CNTF (IntAct/BioGRID) [PMID 32296183]; COA5 (IntAct/BioGRID) [PMID 25416956]; COMT (IntAct/BioGRID) [PMID 25416956]; COX5A (IntAct/BioGRID) [PMID 25416956].
KRT31 interacts with COX5B (IntAct/BioGRID) [PMID 25416956]; CPSF7 (BioGRID) [PMID 34133714]; CRACR2A (IntAct/BioGRID) [PMID 32296183]; CREB5 (IntAct/BioGRID) [PMID 32296183]; CRH (IntAct/BioGRID) [PMID 25416956]; CTSG (IntAct/BioGRID) [PMID 25416956]; CUL3 (IntAct/BioGRID) [PMID 21145461]; CXCL16 (BioGRID) [PMID 32296183]; CYSRT1 (IntAct/BioGRID) [PMID 32296183]; DDX24 (BioGRID) [PMID 35864588]; DDX39B (BioGRID) [PMID 32989256]; DEF6 (IntAct/BioGRID) [PMID 32296183]; DGCR6L (IntAct/BioGRID) [PMID 25416956]; DGKB (IntAct/BioGRID) [PMID 17353931]; DHX37 (BioGRID) [PMID 25416956]; DHX57 (BioGRID) [PMID 34133714]; DLG3 (IntAct/BioGRID) [PMID 17353931]; DMRT3 (IntAct/BioGRID) [PMID 25416956, 32296183]; DNPEP (IntAct/BioGRID) [PMID 17353931]; DOCK2 (IntAct/BioGRID) [PMID 32296183]; DTNB (IntAct/BioGRID) [PMID 25416956, 32296183]; EIF4E2 (IntAct/BioGRID) [PMID 25416956]; EIF4ENIF1 (BioGRID) [PMID 34133714]; EIF4G1 (IntAct/BioGRID) [PMID 32296183]; ELF3 (IntAct/BioGRID) [PMID 17353931].
KRT31 interacts with ENKD1 (IntAct/BioGRID) [PMID 32296183]; EPDR1 (IntAct/BioGRID) [PMID 32296183]; EPPIN-WFDC6 (IntAct/BioGRID) [PMID 32296183]; EPPK1 (BioGRID) [PMID 33961781]; ESR2 (IntAct) [PMID 25604459]; ESS2 (BioGRID) [PMID 34133714]; EXOC8 (IntAct/BioGRID) [PMID 25416956]; EXOSC5 (IntAct/BioGRID) [PMID 32296183, 34133714]; EXOSC7 (BioGRID) [PMID 34133714]; FAAP100 (BioGRID) [PMID 33961781]; FADS2 (IntAct/BioGRID) [PMID 32296183]; FAM110A (IntAct/BioGRID) [PMID 25416956, 32296183]; FAM124B (IntAct/BioGRID) [PMID 25416956, 32296183]; FAM50B (IntAct/BioGRID) [PMID 32296183]; FAM74A4 (IntAct/BioGRID) [PMID 25416956]; FAM74A6 (IntAct) [PMID 25416956]; FAM90A1 (IntAct/BioGRID) [PMID 25416956, 32296183]; FARS2 (IntAct/BioGRID) [PMID 25416956]; FBF1 (IntAct/BioGRID) [PMID 25416956]; FBXW5 (IntAct/BioGRID) [PMID 25416956, 32296183]; FGF16 (IntAct/BioGRID) [PMID 32296183]; FHIP1A (IntAct) [PMID 34882091]; FHIP2B (IntAct) [PMID 34882091]; FKBP1B (IntAct/BioGRID) [PMID 25416956, 32296183]; FN1 (IntAct/BioGRID) [PMID 19738201].
KRT31 interacts with FNTA (BioGRID) [PMID 33961781]; FNTB (BioGRID) [PMID 33961781]; FOXB1 (IntAct/BioGRID) [PMID 25416956]; FRS3 (IntAct/BioGRID) [PMID 32296183]; GABARAPL2 (IntAct) [PMID 20562859]; GAD1 (BioGRID) [PMID 26871637]; GADD45GIP1 (IntAct/BioGRID) [PMID 32296183]; GAN (BioGRID) [PMID 33961781]; GARIN6 (IntAct/BioGRID) [PMID 25416956, 32296183]; GEM (IntAct/BioGRID) [PMID 25416956, 32296183]; GFAP (IntAct/BioGRID) [PMID 32296183]; GFOD1 (IntAct/BioGRID) [PMID 25416956]; GLRX3 (IntAct/BioGRID) [PMID 25416956]; GNAI2 (IntAct/BioGRID) [PMID 25416956]; GNE (IntAct/BioGRID) [PMID 25416956, 32296183]; GNG10 (IntAct/BioGRID) [PMID 25416956]; GNG5 (IntAct/BioGRID) [PMID 25416956]; GOLGA6L2 (IntAct/BioGRID) [PMID 32296183]; GPS2 (IntAct/BioGRID) [PMID 25416956, 32296183]; GRN (BioGRID) [PMID 34133714]; GSTP1 (IntAct/BioGRID) [PMID 25416956, 32296183]; HAPLN2 (IntAct/BioGRID) [PMID 32296183]; HAUS1 (IntAct/BioGRID) [PMID 25416956]; HBA1 (IntAct/BioGRID) [PMID 32296183]; HBA2 (IntAct/BioGRID) [PMID 32296183].
KRT31 interacts with HBZ (IntAct/BioGRID) [PMID 32296183]; HCK (IntAct/BioGRID) [PMID 32296183]; HDAC4 (IntAct/BioGRID) [PMID 25416956, 32296183]; HEXIM1 (BioGRID) [PMID 29845934]; HGS (IntAct/BioGRID) [PMID 25416956, 32296183, 33961781]; HNRNPLL (BioGRID) [PMID 26871637]; HOOK2 (IntAct) [PMID 34882091]; HOOK3 (BioGRID) [PMID 33961781]; HOXA1 (IntAct/BioGRID) [PMID 25416956, 31515488, 32296183]; HOXB5 (IntAct/BioGRID) [PMID 32296183]; HS6ST1 (IntAct/BioGRID) [PMID 32296183]; HSD3B7 (IntAct/BioGRID) [PMID 32296183]; HSF4 (IntAct/BioGRID) [PMID 32296183]; HSPA12B (IntAct/BioGRID) [PMID 25416956, 32296183]; HSPD1 (IntAct/BioGRID) [PMID 25416956]; HYAL2 (IntAct/BioGRID) [PMID 32296183]; ICAM4 (IntAct/BioGRID) [PMID 25416956, 32296183]; IL16 (IntAct/BioGRID) [PMID 32296183]; INA (BioGRID) [PMID 33961781]; INPP5D (IntAct/BioGRID) [PMID 25416956]; INPP5K (IntAct/BioGRID) [PMID 25416956, 32296183, 33961781]; INSR (IntAct/BioGRID) [PMID 25416956]; ITGB2 (IntAct/BioGRID) [PMID 32296183]; ITGB4 (IntAct/BioGRID) [PMID 32296183]; ITGB5 (IntAct/BioGRID) [PMID 32296183].
KRT31 interacts with JOSD1 (IntAct/BioGRID) [PMID 25416956]; KCTD9 (IntAct/BioGRID) [PMID 32296183]; KDM1A (IntAct/BioGRID) [PMID 32296183]; KIAA1217 (IntAct/BioGRID) [PMID 32296183]; KIFC3 (IntAct/BioGRID) [PMID 25416956, 32296183]; KLC1 (IntAct/BioGRID) [PMID 25416956]; KLC4 (IntAct/BioGRID) [PMID 25416956, 32296183, 33961781]; KLHL38 (IntAct/BioGRID) [PMID 25416956, 32296183]; KLK8 (IntAct/BioGRID) [PMID 32296183]; KRT1 (IntAct/BioGRID) [PMID 32296183]; KRT2 (IntAct/BioGRID) [PMID 25416956, 25910212, 32296183]; KRT20 (IntAct/BioGRID) [PMID 32296183]; KRT3 (IntAct/BioGRID) [PMID 32296183]; KRT4 (IntAct/BioGRID) [PMID 32296183]; KRT5 (IntAct/BioGRID) [PMID 25416956, 32296183]; KRT6A (IntAct/BioGRID) [PMID 25416956, 25910212, 32296183]; KRT6B (IntAct/BioGRID) [PMID 25416956, 32296183]; KRT6C (IntAct/BioGRID) [PMID 25416956, 32296183]; KRT71 (IntAct/BioGRID) [PMID 25416956, 32296183]; KRT72 (IntAct/BioGRID) [PMID 32296183]; KRT73 (IntAct/BioGRID) [PMID 32296183]; KRT74 (IntAct/BioGRID) [PMID 32296183]; KRT75 (IntAct/BioGRID) [PMID 32296183]; KRT76 (IntAct/BioGRID) [PMID 32296183]; KRT77 (IntAct/BioGRID) [PMID 25416956, 32296183].
KRT31 interacts with KRT78 (IntAct/BioGRID) [PMID 32296183]; KRT79 (IntAct/BioGRID) [PMID 25416956, 32296183]; KRT8 (IntAct/BioGRID) [PMID 25416956, 32296183]; KRT80 (IntAct/BioGRID) [PMID 32296183]; KRT81 (IntAct/BioGRID) [PMID 25416956, 32296183, 34133714]; KRT82 (IntAct/BioGRID) [PMID 32296183]; KRT83 (IntAct/BioGRID) [PMID 25416956, 32296183]; KRT85 (IntAct/BioGRID) [PMID 32296183]; KRT86 (IntAct/BioGRID) [PMID 32296183]; KRTAP4-12 (IntAct/BioGRID) [PMID 32296183]; KRTAP5-6 (IntAct/BioGRID) [PMID 32296183]; KRTAP9-2 (IntAct/BioGRID) [PMID 32296183]; KRTAP9-3 (IntAct/BioGRID) [PMID 32296183]; LATS1 (IntAct/BioGRID) [PMID 25416956]; LCE1B (IntAct/BioGRID) [PMID 32296183]; LCE3C (IntAct/BioGRID) [PMID 32296183]; LCE3D (IntAct/BioGRID) [PMID 32296183]; LCE3E (IntAct/BioGRID) [PMID 32296183]; LCE4A (IntAct/BioGRID) [PMID 25416956]; LENG1 (IntAct/BioGRID) [PMID 25416956, 32296183, 34133714]; LIF (IntAct/BioGRID) [PMID 32296183]; LIN37 (IntAct/BioGRID) [PMID 25416956]; LINC00526 (IntAct) [PMID 25416956]; LMF2 (IntAct/BioGRID) [PMID 25416956]; LMNTD2 (IntAct/BioGRID) [PMID 32296183].
KRT31 interacts with LMO3 (IntAct/BioGRID) [PMID 32296183]; LMO4 (IntAct/BioGRID) [PMID 25416956, 32296183]; LONRF1 (IntAct/BioGRID) [PMID 25416956, 32296183]; LRRC41 (IntAct/BioGRID) [PMID 32296183]; LYAR (IntAct/BioGRID) [PMID 17353931]; MAB21L2 (IntAct/BioGRID) [PMID 32296183]; MACROD1 (BioGRID) [PMID 33961781]; MAP3K7CL (IntAct/BioGRID) [PMID 25416956]; MAPKBP1 (IntAct/BioGRID) [PMID 25416956, 32296183]; MARK4 (IntAct/BioGRID) [PMID 25416956]; MAZ (BioGRID) [PMID 34133714]; MID2 (IntAct/BioGRID) [PMID 32296183]; MOS (IntAct/BioGRID) [PMID 32296183]; MRPL40 (IntAct/BioGRID) [PMID 25416956]; MRPL44 (BioGRID) [PMID 34133714]; MRPS11 (BioGRID) [PMID 34133714]; MSRB3 (IntAct/BioGRID) [PMID 32296183]; MTA1 (IntAct/BioGRID) [PMID 32296183]; MXD3 (IntAct/BioGRID) [PMID 32296183]; MXI1 (IntAct/BioGRID) [PMID 32296183]; MYOM1 (IntAct/BioGRID) [PMID 32296183]; NAV1 (IntAct/BioGRID) [PMID 25416956, 32296183]; NAXD (IntAct/BioGRID) [PMID 25416956]; NEFL (BioGRID) [PMID 33961781]; NEFM (BioGRID) [PMID 33961781].
KRT31 interacts with NEK6 (IntAct/BioGRID) [PMID 25416956, 32296183]; NES (BioGRID) [PMID 33961781]; NODAL (IntAct/BioGRID) [PMID 32296183]; NPBWR2 (IntAct/BioGRID) [PMID 25416956, 32296183]; NTAQ1 (IntAct/BioGRID) [PMID 25416956]; NUDT16L1 (IntAct/BioGRID) [PMID 32296183]; NUFIP2 (IntAct/BioGRID) [PMID 32296183]; NXF1 (BioGRID) [PMID 34133714]; OR2T12 (BioGRID) [PMID 25416956]; OTUB2 (BioGRID) [PMID 25416956]; OTUD4 (IntAct/BioGRID) [PMID 19615732]; OTX1 (IntAct/BioGRID) [PMID 32296183]; P2RX7 (IntAct/BioGRID) [PMID 25416956, 32296183]; P3H3 (IntAct/BioGRID) [PMID 32296183]; PATL1 (BioGRID) [PMID 34133714]; PBX3 (IntAct/BioGRID) [PMID 32296183]; PDE4DIP (IntAct/BioGRID) [PMID 25416956]; PDGFRB (IntAct/BioGRID) [PMID 32296183]; PGAP6 (IntAct/BioGRID) [PMID 32296183]; PGLS (BioGRID) [PMID 25416956]; PHC2 (BioGRID) [PMID 32296183]; PHLDA1 (BioGRID) [PMID 32296183]; PIN1 (IntAct/BioGRID) [PMID 25416956, 32296183]; PKN1 (IntAct/BioGRID) [PMID 25416956, 32296183]; PKN3 (IntAct/BioGRID) [PMID 32296183, 33961781].
KRT31 interacts with PKP2 (IntAct/BioGRID) [PMID 32296183, 34133714]; PLAU (BIND) [PMID 8591045]; PLEKHB2 (IntAct/BioGRID) [PMID 17353931]; PLEKHN1 (IntAct/BioGRID) [PMID 32296183]; PLS1 (BioGRID) [PMID 33961781]; POLDIP3 (BioGRID) [PMID 32296183]; POU4F2 (IntAct/BioGRID) [PMID 32296183]; POU4F3 (IntAct/BioGRID) [PMID 32296183]; PPP1R18 (IntAct/BioGRID) [PMID 25416956, 32296183]; PPP2R2B (IntAct) [PMID 19156129]; PRF1 (IntAct/BioGRID) [PMID 25416956, 32296183]; PRKAA2 (IntAct/BioGRID) [PMID 25416956]; PRKAB2 (IntAct/BioGRID) [PMID 32296183]; PRPF18 (IntAct/BioGRID) [PMID 32296183]; PRPF31 (IntAct/BioGRID) [PMID 32296183, 34133714]; PRPF6 (BioGRID) [PMID 34133714]; PRPF8 (BioGRID) [PMID 28515276]; PRPH (IntAct/BioGRID) [PMID 32296183]; PRR19 (IntAct/BioGRID) [PMID 25416956, 32296183]; PRR3 (BioGRID) [PMID 34133714]; PRR35 (IntAct/BioGRID) [PMID 32296183]; PSMA1 (IntAct/BioGRID) [PMID 25416956]; PSMB1 (IntAct/BioGRID) [PMID 32296183]; PSMC5 (IntAct/BioGRID) [PMID 32296183]; PSMG2 (IntAct/BioGRID) [PMID 25416956, 32296183].
KRT31 interacts with PSPC1 (IntAct/BioGRID) [PMID 25416956]; PTGER3 (IntAct/BioGRID) [PMID 25416956]; PTPMT1 (IntAct/BioGRID) [PMID 25416956, 32296183]; R3HDM2 (IntAct/BioGRID) [PMID 32296183]; RAB24 (IntAct) [PMID 20562859]; RAB33A (IntAct/BioGRID) [PMID 32296183]; RADIL (IntAct/BioGRID) [PMID 25416956, 32296183]; RAMAC (IntAct/BioGRID) [PMID 25416956, 32296183]; RBFOX2 (BioGRID) [PMID 34133714]; RBM15 (BioGRID) [PMID 34133714]; RBM22 (BioGRID) [PMID 34133714]; RBM7 (BioGRID) [PMID 34133714]; RC3H1 (BioGRID) [PMID 30209976]; RC3H2 (BioGRID) [PMID 30209976]; RCOR3 (IntAct/BioGRID) [PMID 25416956, 32296183]; RHPN1 (IntAct/BioGRID) [PMID 32296183]; RIBC1 (IntAct/BioGRID) [PMID 25416956, 32296183]; RPL5 (BioGRID) [PMID 34133714]; RPS19BP1 (IntAct/BioGRID) [PMID 32296183]; RPUSD3 (IntAct/BioGRID) [PMID 25416956]; RSPH14 (IntAct/BioGRID) [PMID 25416956, 32296183]; RTP5 (IntAct/BioGRID) [PMID 32296183]; SAMD11 (IntAct/BioGRID) [PMID 32296183]; SAXO4 (IntAct/BioGRID) [PMID 32296183]; SCNM1 (IntAct/BioGRID) [PMID 25416956, 32296183].
KRT31 interacts with SEC14L4 (IntAct/BioGRID) [PMID 32296183]; SEMA4C (IntAct/BioGRID) [PMID 25416956, 32296183]; SF1 (BioGRID) [PMID 34133714]; SFPQ (BioGRID) [PMID 34133714]; SHC3 (IntAct/BioGRID) [PMID 25416956, 32296183]; SHFL (IntAct/BioGRID) [PMID 32296183]; SHISA6 (IntAct/BioGRID) [PMID 32296183]; SIRPA (BioGRID) [PMID 25416956, 32296183]; SLAIN1 (BioGRID) [PMID 34133714]; SLC15A3 (BioGRID) [PMID 25416956]; SLC23A1 (IntAct/BioGRID) [PMID 25416956, 32296183]; SLC25A42 (IntAct/BioGRID) [PMID 32296183]; SLC25A6 (IntAct/BioGRID) [PMID 25416956]; SLIRP (BioGRID) [PMID 34133714]; SMARCD1 (IntAct/BioGRID) [PMID 32296183]; SMARCE1 (IntAct/BioGRID) [PMID 25416956, 32296183]; SMCP (IntAct/BioGRID) [PMID 25416956, 32296183]; SMG9 (IntAct/BioGRID) [PMID 25416956, 32296183]; SNAI1 (IntAct/BioGRID) [PMID 25416956, 31515488]; SNCA (BioGRID) [PMID 36634849]; SNRNP25 (IntAct/BioGRID) [PMID 25416956]; SNRPB (BioGRID) [PMID 34133714]; SNRPC (BioGRID) [PMID 34133714]; SNW1 (BioGRID) [PMID 34133714]; SPATA24 (IntAct/BioGRID) [PMID 25416956].
KRT31 interacts with SPECC1 (BioGRID) [PMID 33961781]; SPG21 (IntAct/BioGRID) [PMID 32296183]; SPON2 (IntAct/BioGRID) [PMID 25416956, 32296183]; SPRING1 (IntAct/BioGRID) [PMID 25416956]; SPRY1 (IntAct/BioGRID) [PMID 32296183]; SRSF2 (BioGRID) [PMID 25416956]; SSX2IP (IntAct/BioGRID) [PMID 25416956]; STK16 (IntAct/BioGRID) [PMID 32296183]; STK38L (IntAct/BioGRID) [PMID 17353931]; SUV39H1 (BioGRID) [PMID 34133714]; SYCE2 (BioGRID) [PMID 33961781]; TACO1 (IntAct/BioGRID) [PMID 32296183]; TAPBPL (IntAct/BioGRID) [PMID 25416956, 32296183]; TCEAL8 (BioGRID) [PMID 33961781]; TCEANC (IntAct/BioGRID) [PMID 32296183]; TEAD4 (IntAct/BioGRID) [PMID 32296183]; TEDC1 (BioGRID) [PMID 33961781]; TEPSIN (IntAct/BioGRID) [PMID 32296183]; TEX28 (IntAct/BioGRID) [PMID 32296183]; TEX28P1 (IntAct/BioGRID) [PMID 32296183]; TEX28P2 (IntAct/BioGRID) [PMID 32296183]; TFAP2D (IntAct/BioGRID) [PMID 32296183]; THAP7 (IntAct/BioGRID) [PMID 25416956, 32296183]; TIAL1 (BioGRID) [PMID 34133714]; TLE5 (IntAct/BioGRID) [PMID 25416956].
KRT31 interacts with TMEM106C (IntAct/BioGRID) [PMID 25416956, 32296183]; TMEM174 (IntAct/BioGRID) [PMID 32296183]; TMEM231 (IntAct/BioGRID) [PMID 25416956]; TMSB4X (IntAct/BioGRID) [PMID 25416956, 32296183]; TNIP2 (BioGRID) [PMID 27609421]; TRAF4 (IntAct/BioGRID) [PMID 25416956, 32296183]; TRIML2 (IntAct/BioGRID) [PMID 32296183]; TRIP6 (BioGRID) [PMID 33961781]; TROAP (IntAct/BioGRID) [PMID 25416956]; TSEN54 (IntAct/BioGRID) [PMID 32296183]; TSG101 (IntAct/BioGRID) [PMID 25416956, 32296183]; TSHZ3 (IntAct/BioGRID) [PMID 32296183]; TSNAX (IntAct/BioGRID) [PMID 32296183]; TTC23 (IntAct/BioGRID) [PMID 25416956, 32296183]; TTC9C (IntAct/BioGRID) [PMID 32296183]; TWF2 (IntAct/BioGRID) [PMID 17353931]; TXLNA (IntAct/BioGRID) [PMID 25416956, 32296183, 33961781]; TXLNG (BioGRID) [PMID 33961781]; TXNL4A (BioGRID) [PMID 34133714]; TYK2 (IntAct/BioGRID) [PMID 32296183]; UACA (IntAct/BioGRID) [PMID 32296183]; UBASH3A (IntAct/BioGRID) [PMID 32296183]; UBR1 (BioGRID) [PMID 33961781]; UNKL (BioGRID) [PMID 34133714]; USHBP1 (IntAct/BioGRID) [PMID 25416956].
KRT31 interacts with USP15 (IntAct/BioGRID) [PMID 19615732]; USP2 (IntAct/BioGRID) [PMID 32296183]; USP8 (IntAct/BioGRID) [PMID 19615732]; UTP14A (BioGRID) [PMID 34133714]; UTP23 (IntAct/BioGRID) [PMID 25416956]; UXT (IntAct/BioGRID) [PMID 25416956, 32296183]; VASN (IntAct/BioGRID) [PMID 32296183]; VPS9D1 (IntAct/BioGRID) [PMID 32296183]; WDR25 (IntAct/BioGRID) [PMID 25416956, 32296183]; WFDC6 (IntAct/BioGRID) [PMID 32296183]; YWHAG (IntAct/BioGRID) [PMID 17353931]; ZC3H8 (BioGRID) [PMID 34133714]; ZDHHC1 (IntAct/BioGRID) [PMID 32296183]; ZER1 (BioGRID) [PMID 33961781]; ZFHX3 (IntAct/BioGRID) [PMID 32296183]; ZFP1 (BioGRID) [PMID 33961781]; ZFYVE21 (IntAct/BioGRID) [PMID 25416956]; ZGPAT (IntAct/BioGRID) [PMID 32296183]; ZIC1 (IntAct/BioGRID) [PMID 32296183]; ZMAT5 (BioGRID) [PMID 34133714]; ZNF124 (IntAct/BioGRID) [PMID 25416956]; ZNF148 (IntAct/BioGRID) [PMID 25416956]; ZNF20 (IntAct/BioGRID) [PMID 25416956]; ZNF250 (IntAct/BioGRID) [PMID 32296183]; ZNF414 (IntAct/BioGRID) [PMID 32296183].
KRT31 interacts with ZNF417 (IntAct/BioGRID) [PMID 32296183]; ZNF446 (IntAct/BioGRID) [PMID 32296183]; ZNF564 (IntAct/BioGRID) [PMID 32296183]; ZNF569 (IntAct/BioGRID) [PMID 25416956, 32296183]; ZNF572 (IntAct/BioGRID) [PMID 25416956]; ZNF587 (IntAct/BioGRID) [PMID 32296183]; ZNF688 (BioGRID) [PMID 26871637]; ZNF69 (IntAct/BioGRID) [PMID 25416956, 32296183]; ZNF785 (BioGRID) [PMID 26871637]; ZNF835 (IntAct/BioGRID) [PMID 32296183]; ZNRF2P1 (BioGRID) [PMID 25416956].